# SON

Organism: Homo sapiens
Source: miEAA, NPInter precursor

microRNAs (2):
- hsa-mir-222
- hsa-mir-1301
